Transcription factor: JUN (Jun proto-oncogene, AP-1 transcription factor subunit)
Species: Homo sapiens
Database: ChEA3 tissue library, hematopoietic
Content: genes co-expressed with the factor in samples of this tissue

Co-expressed genes (300):
FOSB KLF6 IER2 PPP1R15A DUSP1 JUND JUNB MCL1 KLF2 H1-10 MYO15B CSRNP1 ATF3 RHOB VIM ZFP36 FOS FBRS CICP14 PTGER4 BRD2 LRCH4 ANXA1 MIDN TRIB1
ARHGAP4 RP11-1212A22.1 MAPK8IP3 MID1IP1 RASGRP2 PER1 RP11-958N24.1 INPPL1 PKD1P1 CCNL1 ARHGAP33 HDAC10 ANAPC2 CLASRP SUN2 CITED2 SF1 LENG8 BTG1 SRRM2 PARP10 CHPF2 DGKZ PNPLA2 MYO18A
CLCN7 OSBPL5 TRA2B CIC KLF4 ARHGEF1 LTB4R2 BAHCC1 SLC38A10 MEF2D MYADM TBC1D9B NPEPL1 TSC22D3 GRK2 ARHGAP45 ZC3H12A PPP1R15B TMEM259 NOP53 UBC ACAP3 RP11-488L18.4 ACIN1 H3-3B
FMNL1 RP3-431A14.4 MBD6 IRS2 HOMER3 SLC75A1 FOSL2 ATG16L2 TNFAIP3 HNRNPL NFKBIZ ZNF316 CARD9 NEURL4 CCDC88B RALGDS LMF2 RGCC CH507-42P11.8 ARHGEF2 ACADVL PLEKHM2 RIN3 TNRC18 RHPN1
KMT2D NCOR2 PTP4A1 KDM5C DCAF15 USF2 AKAP17A PBXIP1 ZDHHC8 OTUD1 PIM3 TGOLN2 HSPA1B INTS1 DDX39B UBALD1 PLXNB2 DLG4 WASH5P MLLT6 MTA1 SRSF5 MEGF6 HSPA5 PPP1R12C
SBF1 SBNO2 RALY NUMA1 PLXNB1 PIEZO1 SERTAD2 STAC3 MAN2B1 ELF4 KDM2A RAB44 PBX2 ADGRE5 CHD3 OS9 BTG2 FRAT1 NFKBIA TP53I13 AKT1 IFFO2 SSH3 ZFAND5 AHNAK
PRR12 SYNGAP1 REXO1 SPNS2 MARK2 TUBGCP6 EFHD2 GMIP ATXN2L NDOR1 LMNA DMXL2 ETS2 MAN2C1 SH3BP1 KCNAB2 PLXND1 TYK2 SNRNP70 FLNA RP11-12A2.1 MYO9B SPI1 TNK2 PLCB2
TEPSIN CHMP4B ZMIZ2 CDKN1B HLA-B TSC22D4 TELO2 AC093162.5 MAP7D1 CYBA ATXN7L3 LIMD2 PIWIL4 GNA15 ZNF598 CFD PREX1 STAT6 ZYX SIPA1 FUT4 MIB2 CSNK1G2 NBEAL2 RPS6KA4
SPPL2B DDX3X SPATA2L IER5 SUGP2 PKD1P5 DNAJB1 KLF13 RELT ZNF219 MBOAT7 RELA AKIRIN2 CTC-281F24.5 CTSZ ARHGEF18 PI4KA ARHGDIA DOCK2 TLE5 HSPA1A KLF16 DUSP10 ABHD17A ACTR1B
PLK3 MYH9 FBRSL1 RPL23AP42 PPP1R9B MAFK DPP7 RGL2 WAS GAA RAB5C RNF166 SH2B1 RP5-966M1.6 ARL8A RNF44 CBX4 RASAL3 CLIP2 VSIR RFX8 GADD45B PARVG MAPKAPK2 CNTROB
PRAM1 SF3A2 INO80E STX11 ZC3H3 PRRC2A LAMP1 APLP2 FLII RPL26 P2RY4 KB-1572G7.5 UBALD2 TTC7A MYO1G PPP6R1 GRAMD4 PRR7 PKN1 RPS24 ARFGAP1 PCSK4 ATF6B HCAR3 ATN1
GAS7 ZXDC ARTN ESYT2 TRBV8-2 PHF1 FZR1 EWSR1 HLA-A HNRNPUL1 RHOT2 FURIN HOXA6 TP53INP2 PFKL TMEM164 AP5B1 GNAI2 TPT1 DNM2 MAP3K11 CEP131 H2BC21 AIFM3 RNF220
